Organism: Candidozyma auris
Source: Gene Ontology annotations
Aspect: biological process
Evidence codes: IEA electronic annotation

Genes annotated directly (1):
- B9J08_000269: acts upstream of or within, IEA

GO term: regulation of endocytic recycling
Any process that modulates the frequency, rate or extent of endocytic recycling.
Identifier: GO:2001135
Parent terms: is a regulation of intracellular transport; is a regulation of vesicle-mediated transport
Regulates: regulates endocytic recycling
